Organism: Homo sapiens
Source: ChEA3, Enrichr query co-occurrence library
Content: the 300 genes that most often appear with the factor in gene lists submitted for enrichment analysis

Co-occurring genes (297):
NCOA3, SP1, HIF1A, CREB1, JUN, EGR1, MBNL1, PDPK1, NR3C1, BHLHE40, CTDSP2, MYC, TRAF3, HNRNPU, FOXO3, PTEN, FOS, PXDN, NFE2L2, YWHAZ, TCF7L2, CTNNB1, PIK3R1, STAG2, YY1,
ZFP36L1, STAT1, XPO1, SMAD2, HOOK2, JMJD1C, PRNP, ZNF148, HHAT, EP300, EFNA2, SLC38A2, TBL1XR1, DYRK1A, BCLAF1, OSBPL8, MATR3, TCF12, KLF6, ROCK1, NIPBL, RUNX1, KLF4, CLTC, ZFP36L2,
RBPJ, NFIB, SMAD4, ERBIN, ACTB, STAT3, DDR2, IRF2BP2, COLEC11, ETS1, SMAD3, RBM39, SF3B1, DUSP12, CHD9, PABPC1, HOOK1, BTG1, GNPDA1, MEF2A, POLR1G, AHNAK, NFIA, HNRNPA2B1, HSPA8,
CREBBP, DDX3X, ID2, TOP1, TNPO1, PPP1CB, DUSP6, BPTF, BRIP1, ARID1A, FOXP1, SYNCRIP, NRIP1, IL6ST, CHD6, PHIP, MYH9, DDIT4, DHX15, NFKB1, MCL1, RAD21, LRIG1, SUZ12, ZEB2,
RTN4, RB1, MAP3K1, TRIM33, KMT2C, MED13, PPP1R12A, CITED2, SIRT1, KIF5B, PKN2, ITM2C, IGF1R, TMPO, HIPK3, SGK1, SMARCA2, CDKN1A, UBE2D3, BCL6, CHD1, ACTR3, HMGB1, PICALM, SCAF11,
ARID1B, NCOA2, HSP90AA1, GSK3B, PTMA, VIM, GNA13, CTCF, NEK7, INSL6, CBFB, KLF10, LCOR, ZMYM2, IRS2, ATRX, SRSF1, DDX5, PTBP3, AURKB, KLF3, TXNIP, MED13L, FOSL2, SOX4,
JAK1, UBC, LPP, IVNS1ABP, GDNF, RREB1, CSNK1A1, NAP1L1, ELF2, MCM2, CLIC4, MEF2C, ZEB1, PUM2, NUP153, WNK1, ELK4, CEBPB, MTDH, DNPEP, NCOR2, NUCKS1, CAPRIN1, AZIN1, RBMS1,
FOXN2, PBX1, WSB1, TOP2B, ZFHX3, DDX17, LBR, SMC4, EEF1A1, APP, FOXO1, EPRS1, ARID2, PTPN12, BMPR2, TRIP12, EIF4G2, NPM1, CELF2, NCKAP1, MDM2, FEM1C, SMARCA5, TAOK1, CD44,
JUNB, TNRC6B, PUM1, RICTOR, FN1, FNDC3B, NLRP6, DEK, PKN1, KLF9, USP1, ROCK2, JARID2, AFF4, SPAG9, SRCAP, SMC3, POU2F1, NFKBIA, TFRC, FBXO11, WDR26, ZNF292, JUND, PTP4A2,
CUL3, ADNP, ARHGAP5, MAPK1, GLS2, HECTD1, RB1CC1, PHF3, PAPOLA, ARID4B, ACAP2, PTP4A1, ITGB1, HNRNPK, PBRM1, SIN3A, SRSF10, TCF7L1, ZFR, POLR1B, HMGB2, MBNL2, TGIF1, BTG2, SMG1,
EEA1, QKI, ARID5B, MYB, MRPS7, EIF5, SFPQ, NAMPT, NR2F2, MARCKS, PRPF40A, YTHDF3, UBR5, HIVEP2, SPTBN1, BAZ2B, NFAT5, SP4, BRWD1, RORA, AHR, RHOB, CDKN1B, USP9X, NCOR1,
ZBTB20, WAC, MXI1, CCNT2, CHD2, SRSF3, NOTCH1, TGFBR1, ARRDC3, PRKCSH, SERBP1, IQGAP1, PRDM1, KMT2E, DDX6, RASA1, ATF3, MELTF, PKM, SKIL, PITRM1, PURA

Transcription factor: SP3 (Sp3 transcription factor)
